Transcription factor: Tp53bp1 (transformation related protein 53 binding protein 1)
Species: Mus musculus
Database: TFLink, small-scale evidence

Targets (3):
- Atm (ataxia telangiectasia mutated): inferred by curator [TRRUST]; PMID 12640136, 29087512
- Brca1 (breast cancer 1, early onset): inferred by curator [TRRUST]; PMID 15970701, 29087512
- Chek2 (checkpoint kinase 2): inferred by curator [TRRUST]; PMID 12640136, 29087512
